# enhanced locomotion defective

Organism: Caenorhabditis elegans
Source: WormBase phenotype annotations

Animals do not exhibit an increase in speed when placed in an environment that relies on a combination of swimming and crawling behaviors compared to control.

Genes whose perturbation gives this phenotype (2):
- mec-4 (Degenerin mec-4): (allele) WBPaper00031965
- mec-10 (Degenerin mec-10): (allele) WBPaper00031965

Identifier: WBPhenotype:0001773
Parent terms: is a movement variant
